Organism: Homo sapiens
Source: SynGO

Annotated genes (1):
- FLOT2 (flotillin 2): PMID 27993509 (cultneuron, confocal, knockout, rnai, overexpression)

Synaptic term: anterograde dendritic transport
GO term: GO:0098937
